adult leg stretch receptor neuron
Drosophila melanogaster, Alliance of Genome Resources curated wild-type expression

Mechanosensory neuron that has a dendrite at a leg joint and is activated by movement of the joint (Desai et al., 2014). There is one such neuron for each femur-tibia and tibia-tarsus joint in all legs (Desai et al., 2014), and one for the coxa-trochanter joint at least in the prothoracic leg (Kuan et al., 2020). Their dendritic tips are not associated with cuticular structures, scolopales or musculature (Desai et al., 2014). Close to its tip, the dendrite branches towards the lateral aspect of the joint; the cell body is found near these dendritic terminals. (Desai et al., 2014). Its axons terminate in the leg neuropil (Tsubouchi et al., 2017).

Identifier: FBbt:00048300
Synonyms: leg stretch receptor primary neuron; Lsr1N
Parent terms: is a thoracic neuron; is a adult mechanosensory neuron; is a adult PNS neuron; part of adult peripheral nervous system

Genes expressed here (1):
- stum (stumble): (adult stage, in situ reporter) PMID:32142695
